GO term: oligosaccharyltransferase complex
Species: Sus scrofa
Database: Gene Ontology annotations
Description: A protein complex that is found in the endoplasmic reticulum membrane of eukaryotes and transfers lipid-linked oligosaccharide precursor to asparagine residues on nascent proteins. The complex includes at least eight non-identical subunits. Different forms of the complex containing distinct subunits have been detected in mammals.
Identifier: GO:0008250
Synonyms: oligosaccharyl transferase complex; OST complex
Parent terms: is a membrane protein complex; is a endoplasmic reticulum protein-containing complex; is a transferase complex; part of endoplasmic reticulum membrane
Child terms with annotated genes: oligosaccharyltransferase complex A (6); oligosaccharyltransferase complex B (6)
Aspect: cellular component
Evidence codes: IBA biological aspect of ancestor; IEA electronic annotation; ISS sequence or structural similarity

Genes annotated directly (9):
- A0A4X1VS71: part of, IBA
- DAD1 (defender against cell death 1): part of, IEA; ISS; IBA
- DDOST (dolichyl-diphosphooligosaccharide--protein glycosyltransferase non-catalytic subunit): part of, IBA; ISS
- MAGT1 (magnesium transporter 1): part of, IBA; IEA
- OSTC (oligosaccharyltransferase complex non-catalytic subunit): part of, IEA; IBA
- RPN1 (ribophorin I): part of, IBA; IEA
- RPN2 (ribophorin II): part of, IEA; IBA
- STT3A (STT3 oligosaccharyltransferase complex catalytic subunit A): part of, IBA; IEA
- STT3B (STT3 oligosaccharyltransferase complex catalytic subunit B): part of, ISS; IBA; IEA

Genes annotated directly: part of, IEA (7):
- A0A5G2R6L0
- TMEM258 (transmembrane protein 258)
- A0A287AK90
- TUSC3 (tumor suppressor candidate 3)
- TREX1 (three prime repair exonuclease 1)
- OST4 (oligosaccharyltransferase complex subunit 4, non-catalytic)
- A0A8W4F7H8
